Organism: Homo sapiens
Source: Harmonizome dataset NURSA Protein Complexes
Set type: protein complex
Association: protein-protein complex associations by identification of protein in complex recovered using IP-MS
Measurement: protein complex by immuno-precipitation followed by mass spectrometry

Genes (84):
- MATR3 (matrin 3)
- CLTC (clathrin heavy chain)
- TUBA1C (tubulin alpha 1c)
- POLDIP3 (DNA polymerase delta interacting protein 3)
- RPS4X (ribosomal protein S4 X-linked)
- DSG1 (desmoglein 1)
- RAD54B (RAD54 homolog B)
- RPL11 (ribosomal protein L11)
- HNRNPU (heterogeneous nuclear ribonucleoprotein U)
- RUVBL2 (RuvB like AAA ATPase 2)
- EXOSC6 (exosome component 6)
- PCBP2 (poly(rC) binding protein 2)
- RIF1 (replication timing regulatory factor 1)
- RPL10A (ribosomal protein L10a)
- FHL3 (four and a half LIM domains 3)
- RFC4 (replication factor C subunit 4)
- TPR (translocated promoter region, nuclear basket protein)
- RFC2 (replication factor C subunit 2)
- HSPA1L (heat shock protein family A (Hsp70) member 1 like)
- TARDBP (TAR DNA binding protein)
- RAB37 (RAB37, member RAS oncogene family)
- RPL7 (ribosomal protein L7)
- IQCH (IQ motif containing H)
- DCD (dermcidin)
- SMCHD1 (structural maintenance of chromosomes flexible hinge domain containing 1)
- HNRNPM (heterogeneous nuclear ribonucleoprotein M)
- RPS3 (ribosomal protein S3)
- RAD50 (RAD50 double strand break repair protein)
- LYZ (lysozyme)
- EXOSC2 (exosome component 2)
- BPIFB1 (BPI fold containing family B member 1)
- TOP2B (DNA topoisomerase II beta)
- DDX5 (DEAD-box helicase 5)
- DDX21 (DExD-box helicase 21)
- MKI67 (marker of proliferation Ki-67)
- TUBB (tubulin beta class I)
- NPM1 (nucleophosmin 1)
- FLNA (filamin A)
- HRNR (hornerin)
- PBRM1 (polybromo 1)
- SPATA7 (spermatogenesis associated 7)
- HNRNPH1 (heterogeneous nuclear ribonucleoprotein H1)
- MRE11 (MRE11 double strand break repair nuclease)
- NSUN4 (NOP2/Sun RNA methyltransferase 4)
- GTF2I (general transcription factor IIi)
- VIM (vimentin)
- FNBP4 (formin binding protein 4)
- TUBB4B (tubulin beta 4B class IVb)
- NUMA1 (nuclear mitotic apparatus protein 1)
- ACTB (actin beta)
- HSP90AB1 (heat shock protein 90 alpha family class B member 1)
- PRPF19 (pre-mRNA processing factor 19)
- RPS8 (ribosomal protein S8)
- NUCLEOLIN (nucleolin multifunctional protein)
- EXOSC10 (exosome component 10)
- HNRNPK (heterogeneous nuclear ribonucleoprotein K)
- TUBB3 (tubulin beta 3 class III)
- HSPA1A (heat shock protein family A (Hsp70) member 1A)
- PCBP1 (poly(rC) binding protein 1)
- HSPA8 (heat shock protein family A (Hsp70) member 8)
- HSPA5 (heat shock protein family A (Hsp70) member 5)
- HSPB1 (heat shock protein family B (small) member 1)
- ZNF341 (zinc finger protein 341)
- HOOK3 (hook microtubule tethering protein 3)
- NAT10 (N-acetyltransferase 10)
- RFC5 (replication factor C subunit 5)
- RPLP0 (ribosomal protein lateral stalk subunit P0)
- IRAG2 (inositol 1,4,5-triphosphate receptor associated 2)
- WDR5 (WD repeat domain 5)
- RPL13 (ribosomal protein L13)
- MTMR14 (myotubularin related protein 14)
- RFC3 (replication factor C subunit 3)
- SRSF7 (serine and arginine rich splicing factor 7)
- ACTL6A (actin like 6A)
- MTA3 (metastasis associated 1 family member 3)
- TOP2A (DNA topoisomerase II alpha)
- DDX3Y (DEAD-box helicase 3 Y-linked)
- RUVBL1 (RuvB like AAA ATPase 1)
- MDC1 (mediator of DNA damage checkpoint 1)
- NBN (nibrin)
- EEF1A1 (eukaryotic translation elongation factor 1 alpha 1)
- DSP (desmoplakin)
- SMARCE1 (SWI/SNF related BAF chromatin remodeling complex subunit E1)
- LMNA (lamin A/C)

Set: SC-965 (MDM2)
